# LEO1 (LEO1 component of Paf1/RNA polymerase II complex) (part 1 of 2)

Organism: Homo sapiens
Source: TFLink, small- and large-scale evidence

Targets (5992):
ATP5ME, SMIM10L1, OXA1L, ANXA11, FBXO15, ZFP1, METTL23, POLRMT, NHSL3, MSI2, TIAL1, RAB11FIP5, OTX1, TCTA, ZNF846, SMARCD3, DAPK3, GADD45B, TNPO3, PPP3R1, TGFBRAP1, PDCD5, LIG1, AXDND1, ZC3HC1,
PGAM2, SEPTIN2, EIF3L, METAP1, GFM2, PPP4C, GNL3L, NCOA1, RNF167, HOXA3, MGAT2, SCAMP3, PLEKHO1, H2BC17, SORBS3, IFRD1, TAX1BP1, PITRM1, CEMIP, PALS1, NLK, EFR3B, MAEA, HOXA5, KLHL21,
QRICH1, ADGRB3, SLC39A11, ASB1, TMEM69, TBL1XR1, RAB26, PUM1, HDAC2, PLCXD1, NCAPD2, GNAI2, ARGLU1, MRO, SUV39H1, ARID4B, PAXX, PDIA2, MAST2, GAMT, ITGB7, SCNM1, RPL7A, NAPRT, HIVEP1,
SLC43A1, CHKA, NCR3LG1, CEP57, PRPF31, ELOVL2, ADCY6, ARPC3, GNB1, RELL2, SIVA1, GTPBP3, TEF, TDRD12, NVL, BCAT2, MT-ND2, CHKB, TNFSF14, CKS1B, RAP1GAP, AARS1, KRTAP19-4, DPY19L3, ZNF217,
CNN3, PRDM1, SEC62, C1R, CC2D2A, CRIP1, DDX60L, ACVR2A, DHCR24, RBCK1, SLC7A5, CNOT6, EMC7, RAI1, WDR4, SAT1, EIF3A, ACAT2, SEMA4B, PSME3IP1, TRABD2A, SORT1, UBQLN1, RNF31, AGPS,
RPL27, TFPI, TELO2, METTL13, RBAK-RBAKDN, TMEM132A, SLC22A14, SLC36A4, ZNF860, CSNK1A1, DDX31, GLI4, USP16, KAT7, NLRP3, PRELID1, PTRHD1, CNPPD1, DTNA, FLCN, VTN, CNBP, LBHD1, CDK10, MSI1,
ANKRD44, CARM1, CYP2R1, NME1, ZNF671, TCF7L1, ABHD14A, ARFIP2, MROH6, CBX5, PSPH, MEPCE, PIEZO1, MRTFA, ARFGEF1, ARL2, MCM4, SCT, CDHR2, SPIN1, TFB2M, PAIP2, TTC5, NUP210L, CNIH3,
HADHA, NRIP1, FGFR3, RBM23, TSLIG1, TAF1, ZBTB35, ECPAS, DEK, PDE2A, ARPC1B, CHMP2A, PYM1, KAT2A, B9D1, SIAH2, CCDC169, NFKBIA, PTPN2, TRAF4, SPOCD1, MED16, UBE2N, RPL35A, PTCH1,
HNRNPA3, RAB40C, ILK, SEC13, WSB1, STK38, ZNF622, CMTM3, CCDC107, NRSN2, NR2E1, CALM1, NDUFS3, NOL11, PSMD4, SLC25A14, GJC3, S100A11, GNB1L, KIF18B, ZNF714, SLC35D1, TMEM269, SPRY2, RNF151,
GPR158, CHML, NUDT17, H2AC11, LTBP4, EHD1, MC5R, CLNS1A, TNFRSF6B, DLX4, ATXN7L2, PDGFRL, BCLAF1, ZNF598, DAG1, WDFY3, LSM5, HGFAC, RPS6KA1, ARL8A, ICA1L, PRSS53, NDUFC2-KCTD14, NEXN, H2AC18,
MICALL1, GTF3A, RPL4, YWHAG, ZNF419, TXN2, TGFBR3L, SNORC, ZNF646, ZNF689, LAT2, PTOV1, EPN3, RBM5, ITGA3, KANSL1L, GLIS3, GNL3, KLHDC9, R3HCC1, MAF1, GMNN, FBXO32, AP1G2, GRAMD2A,
XRN2, UHRF1, MAP7D1, B3GALT4, REX1BD, DNAJB7, DERL3, CDC34, CDK13, PLEKHG4, SERPINH1, BCL2L1, ARL10, IL11RA, N4BP2, THAP6, GPM6B, TXNDC5, TNFRSF11A, KARS1, PAAF1, MINAR1, SPATA20, CENPBD1P, MPC1,
MRPL20, LRFN5, FRY, RPL6, GSDME, IGF2BP3, RASL10B, ATXN7L3, RFC4, TM9SF3, KDM2B, TLK1, SPATS2L, YIF1A, ARID3A, AGPAT3, MMD, TLDC2, RPS27A, C1orf216, FBXW9, INO80, BAP1, LNP1, PABPN1,
PIGO, SLC2A4RG, BACE1, FBXL9P, RSL1D1, PFKFB3, HNRNPAB, MYOCOS, RAD9B, CEP170, MCRIP1, FAAP100, RPL34, DNMBP, BRI3, MED13L, TENT4A, MORF4L2, UCKL1, RPS27, RPL32, USF1, UBTF, SPRED1, ERBB3,
MTPAP, AMACR, GPX4, CHGB, EZR, TACC1, ITGB1BP2, SMIM15, DIP2B, PGAP3, PON2, SH3BP1, CENPM, RCC2, SUMO3, PM20D2, RUFY2, IGFBP3, BRF1, IL4R, ODAD3, KRT18, KBTBD4, TMCC2, ARHGAP29,
ARHGAP12, AMPD3, ASIC3, SECTM1, CAPZB, GMIP, ARHGEF3, SNTB1, OAZ2, TMEM123, CYP26C1, RNASEK, IKBKG, PSME2, MGAT4A, ANKFY1, SUOX, MEMO1, ETV3, SOX12, C5AR1, SRSF5, PURA, E2F6, RIBC1,
UMAD1, FRAT1, AKIRIN1, RPL13, TRIP12, BCOR, SPTBN1, CFD, TRIM73, GIPR, SLFNL1, RUVBL2, PTPRU, CLHC1, SOCS3, DHX33, DPAGT1, IK, KBTBD3, DNAJC27, MMADHC, SPG11, CD63, MASP2, SYNCRIP,
RASL11A, H2AC7, NPEPL1, MED18, TALDO1, PRELID3A, SLC35A2, TMEM208, PRPF38A, SMDT1, NDUFA2, DEDD, ADGRF3, EXOSC9, UBXN11, RAD50, RARRES2, SUV39H2, COL20A1, P4HTM, AKT2, DENND3, FAM117A, DUSP3, PLXNB2,
ATF7IP, USH1G, DDHD2, NOSIP, NUMBL, EPB41L4B, SALL4, HIVEP2, RIPOR3, HERC4, CDC42SE1, MPST, NSG2, CMTM2, RPL30, FKBP9, PA2G4, EPPK1, FAM177B, BLOC1S3, TCAF1, PPP4R3B, MAN2B1, TMEM190, TEX30,
ANGPT2, SPDYC, TMCO1, EFEMP2, TSEN34, ATP2A1, G3BP2, NSL1, IQCN, BRCA2, HYAL3, TOB1, CYP2W1, GEMIN6, DDX5, RPL10A, AMDHD1, ZNF276, CDC16, G3BP1, VDAC2, TRIM46, TRMT2A, MECP2, GTPBP8,
YARS1, PLD4, ATP11A, CUTC, BCKDHA, MXD1, EPC1, CYTH2, SEC23A, LEKR1, PAPOLA, ZNF134, RPL31, LRFN3, FTL, TMPRSS9, PANK1, H1-10, NR1D2, BAG6, NIBAN2, CA5B, RBBP8, RAB1B, SGSM3,
SLAMF9, SPATA1, OGG1, MAML1, FCGRT, APRT, RPL18A, RAB3IL1, ESYT2, NPRL3, DAAM1, TDRD7, TIMM17B, KLF3, MYO7A, PARP10, CSF3R, BPTF, SPINT2, CEPT1, CCDC18, EPN1, GSTO2, CARHSP1, MARCHF6,
DHX36, RAVER1, MPP1, TP53BP2, BMI1, BAIAP2, ACVR2B, SGCE, UVSSA, NRXN2, EIF4A3, JAK2, MAP3K8, CNOT11, GATC, CBFB, MAN2C1, AP5Z1, PTK6, C2CD2L, ISG15, DLEC1, BHLHA15, BRSK1, RPS27L,
TNFRSF11B, MFHAS1, YBEY, HAGHL, EXOC7, UBE2I, TAFAZZIN, MSH3, PRCD, INTS11, ATP5MC1, RPL39, RAB2A, TUBB, MS4A3, YWHAE, SENP6, BRPF3, ZNF747, SPMIP1, GTF2H3, TMEM147, CEP63, TBC1D9B, JUND,
MTMR14, UBR4, PROCA1, GSTK1, SATB2, SH3BGRL3, ANAPC7, RSL24D1, C1orf167, SMAP2, MAGI3, KAT8, HNRNPL, TNPO2, SESTD1, PTTG1IP, ZSCAN31, CDKN1B, CYB5R2, POM121C, UTP20, RPL14, DHPS, RXFP4, NDUFC1,
PTPN7, CSF1R, ATE1, TCEA2, MRPS26, CDC42EP1, OCEL1, GTF3C5, RPS18, MXRA7, TRNP1, MRPL4, LLPH, TMEM183A, MTSS2, SMPD2, CHCHD5, BCAN, HUS1, CYBC1, OSBP2, RAD52, HERC3, OSBPL9, PSD,
SSU72, SH3TC1, RPS6KB1, SREK1, EIF2B2, MAFB, BCS1L, PAQR6, L3MBTL1, BCL2L13, ZNF682, SYTL1, ARHGAP11B, IRF1, CRIM1, MT1M, SHLD2, GRINA, FMO4, CHAMP1, DMWD, RPL36A, PCGF1, KIFC3, ING4,
RNASET2, RCN1, LRRC8C, CDC7, BCL2L12, JAGN1, LMO2, CENPF, NOLC1, CTDP1, KANSL2, FAM89A, SHANK2, OSGIN1, PNRC1, ACADVL, METTL1, MTG1, KIFBP, WBP1, SLC39A5, DLC1, CAPNS1, SLC37A3, WDSUB1,
WDR73, MRM3, MLLT10, GPX1, WHR1, SLC71A1, TMEM41B, ATP13A2, CRTC2, KMT2A, DENR, MINK1, TULP2, HINT3, DYNC2I1, ZNF544, RIN1, LUC7L3, METTL25, NARS2, BAZ2B, CDH2, PROX1, PRICKLE4, PMM1,
ENKUR, CCN1, SLC25A51, RNF225, CHI3L1, RPL7L1, AZIN1, ZNF19, MBLAC2, MTA2, ERVK3-1, WEE1, FNIP1, TRIM28, MGAT4B, NDUFAF8, CDK6, PAK1IP1, AZU1, DAP3, DHCR7, NEK11, MFAP4, CATSPERT, RUNDC3A,
SFXN5, CORO7-PAM16, SIN3A, AMIGO2, CCT7, PACSIN2, ARRDC1, MIDN, ZBTB14, USP25, SSBP2, ADRM1, BICRA, FOXK2, NCBP3, AEBP1, PSMC2, ZCCHC17, HTT, ZNF721, HNRNPUL2-BSCL2, PRTFDC1, EBI3, FAM168B, SFMBT1,
GNAS, DDX51, JMJD7, ATG4D, CRELD1, WNK1, COMT, ANKRD39, LRRC4, RBM17, ELMOD2, CRLF3, NEK2, RAD21, NEMP1, MPHOSPH9, RNF44, GFER, SBNO1, SSR1, PALM3, TRAP1, NUDT1, ZNRF2, PMS2,
CLBA1, CAPN5, PAN2, CACNA2D4, ELL2, CFAP36, STX1B, HBP1, C9orf153, PLAC9, PHACTR2, TMEM101, BABAM1, MAFG, TBC1D14, WSB2, ZNF70, CYSTM1, ATP5F1B, CRLF1, ENOSF1, AOC3, METTL21A, SRI, REV3L,
RRP36, ID3, ARID1A, C11orf98, DENND4B, UPF3A, NSD2, IRS1, MVK, YEATS4, PAFAH1B1, EFNA3, LRRC23, CSNK1D, GNG13, HSPA8, CCDC194, SIDT2, GSK3A, NAP1L4, TENT4B, SDHD, HUWE1, CNNM2, RMDN1,
ACSL3, RPLP2, ABCA7, ZNF77, SH3GLB2, MEGF9, IMMP2L, NT5C, ABTB1, SMIM19, MTHFD1, PTPRM, CFAP141, SLC35F5, CDR2, TTC38, DDX42, TAOK1, COPS5, ZNF367, IFITM10, GRN, TACO1, KLHL20, SNRPG,
CSNK2A2, CCDC14, ESRP2, CTDSPL2, BORCS7, MT-CYB, NSUN6, ATPAF2, CPT2, PRR22, STX10, SSC5D, BYSL, TGIF2, DPM2, PTK2B, ENKD1, VRK3, MRPL50, INTS15, INPP5K, USP36, PAQR9, EPHB4, ACTR2,
MRPL18, NME3, SMC4, SLCO2B1, RACK1, UPF1, TMEM232, ATRAID, KLF6, TFDP1, INAFM1, PPP2CA, MED19, CLIC1, BGLAP, RAB10, FGFR1OP2, MAT2B, ZNF529, GPD1, MAP3K11, CORO1C, TEX54, PLK1, CYB5D1,
DRAM1, KATNB1, CIRBP, CPLX2, NUCKS1, ZBTB12, GCC1, LPAR2, CYP2E1, SHISA4, DVL2, PDCD10, ZNF16, IFI35, REEP4, USP7, WDR46, FPGS, NTMT1, RPL29, STUB1, ZACN, SREBF2, TMEM191B, TRIM17,
EEA1, GATA3, CATSPERH, HNF1A, E4F1, SPNS1, NCAPG, CA14, ZNF653, ECM1, C11orf24, MEFV, EPN2, TMEM263, RILP, WIZ, SLC25A5, TEPSIN, VWA1, TAOK3, GRIPAP1, C3orf18, FBXL22, CABIN1, TMEM18,
IFFO1, HSPE1-MOB4, RAPGEF6, NINL, MAFF, FHIP2B, RICTOR, DR1, DDX39B, CLDN5, MLH1, KNSTRN, MAPK14, RALGDS, NOP16, TMBIM1, FUBP1, CCDC77, CLDN1, SACK1H, DHX38, SEC31A, RBM39, SLC15A4, SLC27A5,
MRPL24, DNAJB14, MFSD11, GGA3, FAM131A, VPS52, ST3GAL2, BEND3, PHPT1, PCID2, AHSG, NIP7, LIME1, HS3ST2, CRK, AIMP1, NF1, N4BP2L2, MBLAC1, NSMCE4A, ECHS1, MAPK8IP1, TKFC, CPSF1, ATG5,
NPDC1, CALML4, ATRIP, GAB2, COQ9, MEF2C, KIF26A, YAE1, CCDC148, ENY2, ZNF804A, FAM114A1, ANAPC13, SLC22A4, PQBP1, MGA, TP53I13, ING1, SENP3, RUVBL1, KPNA2, NFE2L1, CRBN, SUPT3H, TMEM259,
PPIA, MRPS16, FUT8, KCTD15, PANK2, RNF6, ZNF35, MCM9, DHX30, PGBD4, PRR5, DLX1, CCDC57, UCN, CAMK2D, TRIM29, NDUFA13, MRPL49, GDI2, MYDGF, DOCK6, NUDC, GAS7, UPK3BL1, RXRB,
TIPRL, TM7SF2, HHEX, CES2, PTPN21, SIL1, POLDIP3, SSB, TP53I3, NFIL3, GSDMD, RAD23B, PIN1, SLC12A9, ECE2, LSM14A, IDNK, RANBP1, CSRNP1, DXO, C4orf36, PSMG3, STIM2, TREML1, SNRPD1,
ACOX3, PDE4D, CLMP, SP4, CBLN3, POLR3G, CCNDBP1, GALK2, MAP2K2, SF3A2, XPO1, FIGN, FTH1, IPPK, KPNB1, PPP1R35, QRICH2, AP3S2, PPP5C, BCL7B, TTC17, ORAI2, CELSR1, SENP1, FZD7,
CRY2, IFI27, MNT, CRPPA, SARM1, ARHGEF39, CDK16, IRF9, EIF5B, CNOT12, MAP3K6, DDX19A, UBALD1, TRIM27, RAB27A, CHCHD2, APBB1, LMBR1L, SLC30A7, NUMA1, DERA, MTRES1, ZNF331, EGR3, UFD1,
WDR1, NRBP1, ING5, IMMT, ADIG, ZNF765, ALCAM, FANCG, PRRT1, TCEA3, NANS, FBF1, MAN1A2, CLASP1, NUP188, CDT1, TERF2IP, PPP1R3B, CSRNP2, BTBD3, SKIL, RTN4R, COX7A1, UBE2E3, EHMT1,
USP48, PGK1, LCOR, PNRC2, ARHGAP45, HNRNPM, ASTE1, SATB1, ZNF433, PRLR, KCNH4, C7orf25, IRF7, SMARCC2, PRPF40B, ATG16L2, CCT6B, KCNMB4, COMMD3, ECD, SH2B1, NKPD1, STXBP2, AJM1, FGF8,
CLPTM1, TRIM11, SLC25A22, ARCN1, CYBA, ZNF614, LETM1, CLCN7, MX1, HEXD, KLF5, HMGCS1, CHRNA2, LUC7L2, NFKBIL1, PLA2G12A, ZBTB48, CNOT1, ENOPH1, B3GAT3, DERPC, NFATC1, MAP1LC3B, ADNP, HAX1,
NUP98, SPTAN1, INTS6, DMRT1, RBM42, ZNF790, IBTK, USP34, KLHDC2, TEKTIP1, NPR2, KDM4D, CAPN15, RNF141, PPP4R1, ACSL4, SNAPC4, IFT80, POLR2A, BCL9L, LYAR, CDKL3, MRNIP, NFKB1, TINF2,
NIPSNAP1, MYCBP, ANXA5, SPRY4, MTMR7, NPM1, CNKSR3, GTF2I, PANX1, GOLGA1, EHD2, SEPSECS, TMEM87A, MDP1, TMEM86B, STIP1, ZNF608, FAU, FOXRED2, GLOD4, TRIB1, STX1A, CBX3, UFSP1, ADNP2,
TMEM254, CUL4B, DOK1, ELK1, SEMA4G, OAT, PALLD, TXNRD1, SANBR, OSBPL2, DYNLRB1, FBXW5, PSENEN, RGL1, PIK3CD, GLRA1, CFAP144, PXN, KTN1, PCBP1, TRADD, FLOT2, SLC25A42, ZNF441, CCNB1IP1,
MYRF, B4GALT7, NOTCH3, TMEM91, DQX1, LSM1, HGSNAT, PIH1D1, EPHA1, CDC25B, SCUBE3, C1orf122, APH1B, THAP7, ZFAND1, TEAD2, MRPS34, PSMB3, IMPDH1, TTC32, PYGM, H2BC11, FAM50A, GTPBP2, FBXL17,
ADAM32, USP35, SOWAHD, PTGR1, GOLPH3, ZBTB20, IMPA2, WDR55, BKGD, AJUBA, CATSPERD, UBE2S, KDM3A, ADAM17, TMPO, EIF3E, SUPT16H, IGLV1-50, OIP5, IMMP1L, HOOK2, PIP4K2B, MYH9, CNP, ITGB4,
MTERF2, IL23A, CAT, SRSF7, TRIO, KIAA1191, EBNA1BP2, ZNF830, ANP32B, ADAMTS1, SFXN4, SCTR, SAMD4B, GZF1, VCL, MIX23, RAB3GAP2, EXOG, PDS5A, SCNN1G, PDGFRB, SLC25A1, RAB15, SLC16A3, FER,
KCTD5, FASTK, YPEL3, SNRPE, GFI1, SYCE1L, AGFG2, YRDC, SNAI1, TRIR, ZNF844, RNF2, RNF19A, PLEKHJ1, INTS13, NQO1, TTC3, EPHX3, SMIM7, SMG9, CHLSN, LEO1, C1QTNF6, HK2, PCK2,
HDAC11, GPR35, TTC21A, NOP2, NEURL4, NEK9, LIAS, PPP1R27, ZDHHC8, PAK2, TOMM20L, C6orf52, SUSD1, ATP2B1, STK40, SMIM29, PPP1R3E, MELTF, SLC29A2, ABHD17B, MAPK8IP2, APOM, MRPL27, TNNT1, GFPT1,
AK2, GTF3C6, PIK3R2, PRMT2IP, GPAA1, ERAP1, ANKRD63, FES, SMOX, ARHGEF2, DCAF13, ATP6V1H, TYK2, FANCA, GNL1, ZNHIT1, NTRK1, PCMTD1, MIA2, TTLL3, CDK5R1, IVNS1ABP, SLC39A3, BCL2, RND3,
PHC2, TNFRSF25, ZNF674, ATP10B, SELENOS, MFSD1, COMMD10, FBXO5, ATG12, DRC4, MSTO1, BOC, EFTUD2, MRPS23, CLIC3, GDF9, PARVB, ITGB1BP1, GLYCTK, EEF1A1, MLST8, STX4, STK32C, NRDC, MIXL1,
ZNF248, RTN2, GPN2, PCSK7, UNC5D, IPCEF1, HSD17B4, RPS10, GPR25, MAOB, CDKN2C, CKAP4, TNFRSF8, SDR39U1, TRMT5, MPI, DNAJC13, MAPK8, AUNIP, DNASE1L2, TFG, ID1, MC1R, NECAB3, WDR26,
CELSR3, GATA2, ADAM8, ERCC6L, DCPS, FAM111B, FGFR4, TAOK2, RPLP1, VSNL1, SLTM, LIF, ORAI3, TENT5A, SCAI, PSME3, CTNNB1, GYS1, ARPP19, IGLV1-47, FBXO17, LRCH4, ATMIN, UNC119, MIER2,
PPIH, EMG1, CCNG1, AP3D1, ESYT1, NOL9, INPP5D, PLAUR, KGD4, PTBP3, THOC1, TEDC1, KDELR1, C14orf93, SNRPB, PTK7, SUPT4H1, TTC27, CDC25A, LSS, UNC45A, SET, RCC1, UBE2R2, NADK2,
SCX, RPL26, ZNF592, ZAR1L, LMNB1, ING2, ADD1, CDK11A, SMPD3, ZNF385A, FDFT1, SUMO1, PPWD1, PSME4, BRAT1, DLG1, ZBTB6, VPS37A, MBD5, RTN4, PDPK1, NPPB, TPD52, MADCAM1, ZNF644,
ABT1, PAK6, SPIRE2, TNFRSF21, KCNQ1, PPP3CA, FGB, STEAP2, CTDSPL, AKAP19, CTXN1, LENG8, UBE3C, SMURF2, ISY1, PNO1, RPL3L, FBXO22, RNF38, H1-2, NUDT22, EIF1AX, NIFK, ZNF639, YJEFN3,
CUL7, IDI1, AASDH, PCOLCE, SELENOM, TOLLIP, GPRC5B, PPP1R37, PHF24, HLF, BOD1L1, TTC19, ZBED5, LRBA, SRGAP2B, XYLT2, HOXB5, NAA80, TCAIM, ILF3, ZNF410, KAZALD1, ZNF582, ARMC3, FBXL5,
HIPK3, GLUL, TAC4, DMAC2, PLXNB1, COL18A1, SOS1, MBTD1, ACOT7, MBNL1, ZDHHC11, ENTR1, CPVL, HIGD1B, CLTC, RHBDD3, TXNDC11, COG4, NUBPL, SZT2, ZNFX1, TTC14, ATP5F1E, VIM, RPL22L1,
GABARAP, YIPF2, ATF5, DMRTA2, NOXO1, GTPBP1, RAB24, PNKP, MSRB1, RPS8, TRIM2, CCT4, NDUFA3, GAD1, IGF2, RBPMS, EMILIN2, HMGB2, PSMD13, IAH1, ACTB, MXD3, PCBD2, MYO1A, POFUT1,
RPUSD1, BICRAL, TRAPPC2B, PPM1N, CCDC138, KRT19, PCED1B, AGBL5, RBM10, CPEB2, TSFM, INPP5E, ESPL1, ZNF219, GNAT1, VPS35L, REXO1, ZFP69B, IFT20, PPP6C, MAD1L1, MACIR, APPL2, NYAP1, KCNH1,
PRRC2A, NFS1, CDK7, PAF1, ZNF394, ADD3, SKA3, RPL23, COG7, MAST4, NR2F2, NAA25, FOXP1, VASP, RELA, CCDC12, RAB5IF, TRIAP1, SCAMP2, STK11, PRKCG, AHR, CHRNG, TOE1, PAM,
AMD1, CAPZA1, CABYR, LARP1, ATP5MF, EXOC3L1, ATP5F1A, ZNF91, MOB2, PAAT, TSSK3, MYO19, TMEM79, PGAM1, PATL1, HIPK2, FBXL14, DDX56, KLC2, BARHL1, NUF2, RABGGTB, CSNK1G2, SEPTIN7, ZBTB22,
KTI12, AANAT, NR2C1, RPL8, PHF23, ESRRA, HELLS, VPS45, PNPLA6, SCFD1, DDIT3, NPC1L1, LMNTD2, CCNL1, GMPPB, SARNP, LAMB1, ATP13A3, THAP2, NOL3, CELF1, OR2B11, H2AC21, PIAS1, CIBAR1,
TEX22, HMGB1, WARS2, AARSD1, ITGB1, RMI1, PIGB, ZC3H12A, LIN9, TRMT11, DDX19B, ZC3H7A, MAML3, HMMR, ARL9, USF2, CLDND2, RIOX2, ARPC5, DHX8, MAD2L1, PAQR4, CACNG2, UBL4A, ACSS3,
IL4I1, CDC37L1, FASN, RFX3, EFHD1, DNALI1, CD164, SEMA4C, OLA1, GHRL, JADE1, MRRF, ACOX2, IGLV4-69, THUMPD3, H2AC4, ZNF473, BRD4, PIGBOS1, UBE4B, ZNF12, UCP2, IFT46, WBP4, HSF1,
SRC, THAP8, SETD1A, MRPL51, TYSND1, BRICD5, KCNIP2, ZDHHC16, WDR41, ANKRD23, PIGG, C19orf48P, ERCC6L2, HECTD4, SRSF10, WDR88, TSC2, USP42, TSC22D1, SNRPA1, FDXR, NRIP2, MAPKAPK5, FBRSL1, ZNF580,
MATCAP2, TRIM3, TTC39A, VPS37C, CCNG2, RCE1, ANAPC2, PKD1, DAB1, GLTPD2, IBA57, ISG20, DKKL1, ERMAP, ERCC5, CADM4, SLC9A1, PHF10, COMTD1, QNG1, AXL, BLOC1S6, PJA2, TMEM14EP, GPC3,
TGFB2, NPFF, NOXA1, MCAM, MADD, ODF2, BRD1, CORO1B, ALG12, MYNN, RRP12, LSM6, XXYLT1, SELENOO, PPP4R2, SYN3, THAP1, JMJD8, SLC35E2A, NUB1, PML, PEX26, AP1G1, CENPB, MAN2B2,
CEACAM16, UBE2C, DLG4, PPP6R2, THOC6, CFAP410, PALM2AKAP2, COPB1, PABPC4, SLC35E3, CNIH2, ANKRD62, MEF2D, MYL6, CCL20, RHBDF1, TMEM150A, TTC6, CDC42, MAP4K4, ERMARD, TZMP1, CFLAR, TAP2, CACYBP,
AQP6, PPIL3, CCDC175, TTLL6, RSRC1, SNRNP35, NUDCD2, SMO, FDPS, ARTN, API5, RPL17, TWNK, TTC7A, SMG6, MCM7, AQP7, BMP4, GPR75, DLEU1, CCNI, TRIP6, ZNF189, CARMIL2, FUBP3,
SPPL2A, EIF4G1, FARP1, PRKCSH, SEPHS1, ASH2L, KLHDC4, LMLN, LIG3, GRPEL1, TKT, MT1E, KCP, LRSAM1, SFI1, UBE2D2, HDAC7, NOL4L, EPM2AIP1, CYC1, ACOX1, WDR35, VPS29, CCDC152, SLC35G5,
H2BC4, TRAF1, L3HYPDH, FUT6, PPOX, HPN, BCL6, TCF4, ATL1, H2BC5, ANAPC5, FICD, DOCK2, CTNND1, TXNRD2, SLC35A5, NCOA2, SLC45A3, DRC8, ZNF670-ZNF695, DET1, PFN2, KDM5A, CDKN2D, ETV5,
IL18R1, MRPS35, ZNF524, TXNDC17, COQ8B, ZNF577, BRD10, EIF3G, ZC3H4, COXFA4L2, MIDEAS, KIFC1, TLCD3A, BCL9, SEPTIN5, ZMPSTE24, BCAR3, CCNL2, ASB13, LSM4, NINJ2, HEXB, WAPL, PPA2, SETMAR,
PHTF1, AMMECR1L, AMOTL2, RPUSD3, MRPS15, CTRL, HS3ST1, KBTBD2, ITGA2, PATZ1, PLEC, DNAJA3, HOOK3, TAGLN2, SPATA31G1, DEAF1, POLE, DRC1, LAMTOR3, SEC14L2, MTA1, TRIM16, HMGN2, WBP1L, PLPPR3,
PAH, RAB37, TTYH3, ZMYND8, POLG, RPL37A, SNX22, PTPN23, ZNF397, FADD, AMBRA1, TMEM97, TRAPPC3, PPARG, AMPD2, ATN1, EDEM2, ADM5, LBR, BAP18, PLEKHG5, CMPK1, HES4, PLS3, MRPL38,
PLA2G6, MGME1, IMPDH2, SPEN, TGIF2-RAB5IF, EGFL8, PSMB4, SPAG5, POLR2L, DHRS3, MCF2L, DCLRE1A, TM2D3, C3orf62, UTP18, ITGA5, KAT5, DEDD2, SLC67A2, ARIH2OS, SRP9, TSEN54, EPHA5, ADSS1, LASP1,
HDGFL2, FOXJ1, IPO5, NPW, TLE1, INHA, NFKBIZ, BBC3, ZNF609, ZSCAN5A, LRRC27, NR4A1, PTBP1, PRKRIP1, HSPE1, TFCP2, SPATS2, IGF2BP1, PSPC1, HNRNPK, PAFAH2, GRIK4, PCNX4, TNNC2, TMEM38A,
GABARAPL1, ASAP1, MAP4K5, MTIF3, LZTFL1, PLRG1, SEC31B, USP3, EEF1D, ATF4, ATP1B3, GAS2, RAD54L, NLGN3, POR, PCDHGA2, NUTF2, CREB3, PDCL3, TMEM35B, SON, FURIN, CIDEB, TRIM69, CMC2,
POM121, SMAD2, FLAD1, NIPSNAP2, FBXO30, ABI2, ETFB, UNC50, PIBF1, CCDC97, FAAP20, GGA1, SRP54, SH2B3, SRRM3, DPYSL2, JAG1, ALG5, RCHY1, AFDN, UIMC1, RAD54B, SERHL2, MCCD1, ENO1,
PIGP, XRCC6, CUEDC2, DNTTIP2, KIF11, G6PD, PHF12, CLDN15, SLC50A1, DNAJC16, ANKAR, CDC25C, ECHDC1, SULF2, HTR5A, PPP6R1, PITPNM1, KRABD1, BPHL, TOR3A, SOD2, B4GALNT1, PELI3, CRIPAK, MRM2,
KMT2D, TRAPPC4, CFAP418, SYNE1, GPR108, MAST1, KCNK12, BSG, EIF1, NR6A1, LAMA5, FAT1, GLIPR1L2, CCDC144A, EML2, EIF1B, ASGR1, SPRED3, RNF7, AHNAK, SLC35B1, BCL3, ATM, CAP1, CYB5R4,
CRNKL1, RABIF, PDE4C, COL16A1, NR2F1, TFRC, MLXIPL, LPXN, SPOUT1, MAT2A, NANOS1, ATP6V1C2, SH3BP5L, NCK2, TMEM37, NSD3, EXOSC3, GRAMD1A, GP6, PRPSAP1, GTF2IRD2B, IQCC, PRKAR1A, SHH, VEGFA,
SLC6A8, SSH2, SLX4IP, COX7C, APOLD1, CYP51A1, HSD17B1, LSM8, STX17, PLEKHG2, OTUD5, MCRS1, RXYLT1, TM9SF1, TIMM21, ULK3, OXNAD1, IL10RB, CCDC17, ABCF3, WDR6, PACS2, RFC5, SYDE2, CCDC30,
SKI, RBM6, ATF3, ARL6IP4, LYRM1, PPP1R15A, TONSL, CDHR5, SYT5, HGD, MRPL40, ATAD3A, GPD2, MACF1, SNX21, RSPRY1, UTP4, PRIMPOL, CHD8, RANGAP1, UBE3A, ABCB6, DAZAP2, TRIM52, CLN3,
ZNF274, LYST, EIF4B, TMBIM4, PRKD2, ZBTB17, DCBLD2, MGAT1, GTF3C1, DAXX, COL1A1, MPRIP, CA9, TCAP, DDOST, ZSCAN30, CFAP206, PMPCA, FLII, DIAPH1, POLR3E, TRIOBP, TSPAN5, TBCK, TCP11L2,
PFKM, SDC1, ZNF660, DOK3, VASH1, SPON2, KIF7, DCAF6, CYREN, EME1, JOSD1, NRG4, MCL1, SNRPD3, PER1, GRIP2, MORF4L1, TAF6L, PRP4K, BRD9, PHAF1, GART, TMEM9B, LUC7L, SPNS2,
GOLGA3, CD2AP, CMYA5, SPATA21, MCTS1, PPP1R14B, PRKAG1, TEAD4, BLTP3B, DGCR6L, GYG1, NCAPH2, PTCH2, DERL2, XPA, PLIN2, DDX11, ADAMTS10, ZNF320, GCHFR, PEX2, EMC3, ARSD, INPP5B, PITPNB,
NDST3, PTGER1, GANC, PRKACA, TMEM247, UBE2G2, ERCC3, IFT25, NOC2L, IRF5, COG1, LZTS2, GIT2, CTSA, SEBOX, CEP95, TIGD5, DDB1, USHBP1, ACYP1, SLC25A40, SURF1, ELK3, CDCA3, PIK3R1,
TRIQK, CTC1, TSSK2, C1orf198, ZNF93, TMF1, VSIG2, TMX2, TAS1R3, NFKBID, OTUD3, LAMTOR4, TSNAXIP1, PIP5KL1, ARF4, GRWD1, SCMH1, TTYH1, TANK, TPMT, UXT, PLK4, ARHGAP21, TTC33, UFC1,
FAM228B, HMGCR, PEX11B, NR1H2, FKBP2, CEP68, NUP50, IFT74, HCFC1, RGS3, ANKIB1, CASTOR3P, PPIG, ZIK1, EXTL3, SERPINB1, CLUL1, ELOB, SMYD2, NDUFAF3, SECISBP2, LPP, RPS15, THOC5, PTPRN,
BROX, FARP2, CDH24, YBX1, MTUS1, TIGD2, TPM3, EML3, HSPG2, BSCL2, MDK, FAM151B, RHEB, SSH3, TRAPPC10, ZNF45, HSP90B1, SNRNP40, PHYKPL, SIPA1, HEXIM1, GNG5, HLA-DMA, EXOC3, SLC39A9,
LYSMD1, SEPTIN10, ECHDC2, RCAN1, AFP, GPER1, DNAI7, CIMAP1B, C8orf58, ADCY10, PDIA3, NOP58, NME6, FBXO31, PLCD3, CASC3, CD320, CEMP1, KIAA1671, CDV3, ZNF487, UBE2M, SUPT6H, ERFL, CHMP4A,
PPCDC, MCFD2, PDZD7, EPS8, PLEKHA1, SMAD6, BTK, SHC1, ID2, SLC75A1, GAL3ST1, NDRG1, WNT4, DHFR, PSMC5, EIF4EBP3, DNM1L, NFIC, RPS29, THAP3, UGP2, NEU3, PSMD14, C16orf95, COBLL1,
ANXA1, ALDOA, RSRC2, UGT3A2, ANKRD36B, KCND1, HAPLN1, USH1C, CRACR2B, TXLNA, SVOPL, QKI, TPM4, PRPF3, KRABD5, ANGEL1, MSMO1, ABCA2, AMFR, SCAMP4, SLC26A10P, WRAP53, FNBP1, PSIP1, TNFRSF13C,
APLP2, AQP11, RPL18, REXO2, UCHL1, CD68, NGRN, MCMBP, IQGAP3, TCF7L2, GNB2, LITAFD, ZNF33B, TRMU, RHOB, GLUD1, HELZ2, PROSER1, DYNC1H1, FCSK, CTBP1, TLE5, LY6G5B, ATP2C1, AKR1D1,
COL9A3, DYNLT2, PDGFB, ODAD1, MYC, DPP9, GOLT1B, FYRD1, NRN1L, HECTD1, SERF2, SLC1A5, RAF1, SAP30BP, TMEM63A, SLC2A11, ENTPD6, TMEM120A, PER3, CGGBP1, TAB2, WDR5B, RPS17, KRTCAP3, FNBP4,
COX18, HMGN1, GPSM2, IPO13, SLC45A2, NBN, PGAM5, SYNJ2, FAM174C, LIN54, RASSF5, NNMT, PLCD4, AGBL2, IL34, PACSIN3, SLC25A44, COX7A2, EYA4, IL6ST, NCOA6, FAM111A, CFL1, PDZD9, ADAT3,
MRPL28, ALG3, CDC50A, VWCE, PCP2, ARID1B, PLEKHA5, DPH3, CORO7, EMD, CKS2, METRN, TGFBI, RBBP7, PFKL, ZNF184, SPAG1, CXorf38, JPT1, INO80C, RNF10, RWDD2A, RPL21, AOPEP, MTHFSD,
KAT6A, RECQL, CPT1B, CLUH, UCK2, PSMA4, H2BC21, DYNLT1, BAX, IGFL4, ZNF768, B3GNT4, COX20, CKAP5, ADI1, MYO1F, ALDH7A1, BUB3, PLXND1, PDCL, SAXO6, ERRFI1, HOXC10, PTEN, C6orf62,
FGG, SCG5, COG2, PTMS, HOXC9, RBIS, FAM174B, SLC38A6, PHRF1, SCRT1, CASP3, RNASEK-C17orf49, SF1, ALYREF, ZMIZ1, PIERCE1, POLR3F, PAK1, ENO3, IER2, DHRS12, DNAH1, WAC, C2, GNAI1,
ACYP2, SPTSSB, SLC25A28, MAZ, EEF2, HNRNPH3, ZNF490, DIDO1, MRTO4, SIRT3, GZMM, WWC1, CHIT1, GHDC, AK5, SLC35D2, PCM1, THNSL1, MSANTD3, LRRD1, LEMD2, INO80E, PAWR, ZNF865, MLLT1,
ONECUT1, NT5E, ANO10, NIPAL1, PLCG1, DRC5, SMAD3, MATN2, GAS6, LRRC8B, CYB5B, PHTF2, SETDB1, PSMA7, ZNF444, TSPYL2, ESR2, NUP88, FZD5, ZBTB4, RFFL, INVS, TBCD, B4GALNT4, PFAS,
SERTAD2, UBC, CTSB, TRIM5, XPNPEP3, CWF19L1, CIC, LIPT2, SLC39A13, TRIM41, TRIM24, EMC8, ODC1, FAM133B, SHOC2, CNN2, AEBP2, TMEM42, DOCK8, WFIKKN1, CDK2AP1, ZNHIT3, STPG3, ANKRD10, GPR137,
CC2D2B, EOGT, MBOAT7, TIGD7, PRR3, METTL5, DNMT3A, SYCE2, ZNF124, HSD3B7, TAF2, LTB4R, THSD1, SFT2D3, MIS18A, ZBED4, ANKRD40, MRPL53, DGKZ, EMID1, GAPDH, NR3C1, GTF3C2, CDC6, HMCES,
MYL5, TRAPPC12, TSSK6, C19orf12, ZFAND2A, DNAH6, FREY1, SUCO, OSBPL5, TBL2, APBB2, TRUB2, NPC1, RPL22, ZNF425, EMP3, MTMR4, DNAAF9, UBXN8, NCBP2, APOB, FSTL3, SLC60A1, REST, PDIA6,
EDC3, CBX4, LOXL3, NEURL2, MSLNL, TMEM88, MGAT5, ZNRD2, MYL6B, NID1, MED22, CUL9, TUBB3, CHTF8, ITPKA, TRIM13, RERE, PRMT3, ST6GALNAC6, ARL5B, LPCAT3, VAMP5, PPARD, DROSHA, ASH1L,
TIMM50, TMEM143, SMARCA4, KLC1, SRCAP, POGLUT3, NCKIPSD, CCNC, VSTM5, SPACA4, P3H1, FADS1, RBAK, SLC35H1, PSMA5, HIGD2A, PMF1, PLEKHM1, MAGOH, PCGF5, ELOVL6, PBX1, ZNF197, HARS1, SPEF1,
ZMYM5, ZNF407, RAB30, THBS1, LTO1, GTF2A2, PFN1, PEAK3, DNASE1, NRAS, FBXW7, METTL16, ARAF, CHEK1, ZHX2, DYNLL1, TPGS1, BNIP2, SRRM2, NT5C3B, UBXN6, VAV2, THTPA, ATP6V0B, IRF2BP1,
SNRPD2, LIMD2, MRPL36, SLC7A2, PROM1, SMG5, RBM28, SLC4A2, COX4I1, THADA, HYPK, SMARCAL1, UNC13D, UNK, SAP25, KCNK7, EEF1B2, LRRC75A, MCEE, SYNGR2, PPP1CC, ALDH8A1, HSPB9, ZFAND5, ANKH,
GLMP, SLC45A4, CHRNB2, LRG1, GAR1, PPP2R1A, MTFR1, MKI67, SEC14L1, ATG3, PPP6R3, ZNF787, HAMP, CHID1, GPS1, ST3GAL6, SLC22A5, IKZF4, SNX18, KHNYN, CHPT1, DPCD, BRMS1, MAPK8IP3, HNRNPA0,
CENATAC, DRAM2, MED23, NOP56, MYBBP1A, USPL1, EID3, VPS37B, VPS54, TMEM242, PGM3, MMRN2, SYNE4, OLFML3, VPS28, CZIB, MCM2, PPHLN1, AGBL3, DOT1L, ARHGDIA, PSAT1, VEGFB, BMS1, MASP1,
UPK1A, TRAF2, NUTM1, CCND1, FHDC1, LAMTOR5, GPI, SF3B3, TPRKB, RUNX1, RNF215, LACC1, CTSD, ZNF627, MTO1, RPS2, ZYX, RPA3, ELOA, SHMT2, SOX6, PRR11, PDIK1L, NAXE, TMEM39A,
DDX21, RBM34, CECR2, RBM4, SUMF2, MT-ND6, FN1, IDUA, TYRO3, EIF4ENIF1, MGST2, THRB, GNPTG, AFF1, FKTN, IPO4, DSCC1, MBD3, GPATCH4, MPND, INTS8, ZNF766, ZNF789, STARD4, MANF
